# TIBOLONE

Organism: Homo sapiens
Source: Probes & Drugs

Targets (13):
- ADORA3 (adenosine A3 receptor): biochemical pActivity 5.09
- AR (androgen receptor): biochemical pActivity 7.12
- CYP2C19 (cytochrome P450 family 2 subfamily C member 19): cellular pActivity 5.52
- ESR1 (estrogen receptor 1): agonist, antagonist; biochemical pActivity 8.4; cellular pActivity 6.64
- GABRA1 (gamma-aminobutyric acid type A receptor subunit alpha1): biochemical pActivity 4.52
- NR3C1 (nuclear receptor subfamily 3 group C member 1): biochemical pActivity 6.42
- OPRK1 (opioid receptor kappa 1): biochemical pActivity 4.72
- PDE4D (phosphodiesterase 4D): biochemical pActivity 5.16
- PGR (progesterone receptor): biochemical pActivity 7.1
- PTGS1 (prostaglandin-endoperoxide synthase 1): biochemical pActivity 5.35
- PTGS2 (prostaglandin-endoperoxide synthase 2): biochemical pActivity 4.55
- SLC6A3 (solute carrier family 6 member 3): biochemical pActivity 4.57
- SLC6A4 (solute carrier family 6 member 4): biochemical pActivity 6.1; cellular pActivity 7.18
